Organism: Homo sapiens
Source: Harmonizome dataset TISSUES Text-mining Tissue Protein Expression Evidence Scores
Set type: tissue
Association: protein-tissue associations from automated text-mining of biomedical literature
Measurement: association by text-mining

Genes (241):
TH, CALB2, CALB1, PVALB, GRM1, GRM2, FOS, GJD2, GAD2, SP8, SALL3, GRM7, B3GNT1, CIRSR, SDF4, GAD1, SPTBN4, RAP1GAP2, TBR1, DBH, DCX, SCGN, KIRREL3, AGBL4, TPBG,
RBFOX3, GUCY2D, DPP7, LRATD2, ABI3BP, NXPH1, ACHE, PPM1F, MARCHF7, EMX1, NTNG1, SST, TNFRSF19, IGKV1-17, TAC1, GAP43, CA4, GRM5, GPR45, KIRREL1, NGFR, NPY, GABARAPL2, KIF14, FAT3,
NENF, AFG3L2, NTNG2, CHAT, SLC17A6, CCK, DLX1, GFAP, DRD2, DLX5, AK3, ZIC4, NEU4, RELN, SYN1, ARHGEF9, NTN1, FAT2, SLC17A8, SLC32A1, KCNH6, FAF1, TRPC1, SLC29A4, GAL,
PHF6, VAX1, CACNA1B, CREB1, PLXNB2, PAX6, EGR1, FAT4, SEMA3A, PLXNA3, G6PD, LHX5, NEUROG1, PLXNA2, SLC17A7, UGT2A1, BDNF, DECR1, PLXNA4, BSN, GSX1, MEIS2, TRPC4, GDF5, NPS,
KIRREL2, HOMER2, DKC1, TECTA, GRM4, QPRT, GLRA2, DARS1, NRG2, GLB1, TMOD1, RICTOR, KCNC1, PANX2, SYP, GUCY2C, SEMA3B, TRH, NPR1, GPHN, RCVRN, EIF4G2, PDE1C, NPAS4, SERPINE2,
GDNF, CNGA3, THAP1, SEMA6A, ST8SIA4, OPRL1, NRTN, GABBR1, DVL3, GNRH1, PTPRO, CNGA2, NGF, HPCA, BORA, DDC, GSX2, TBX21, ABAT, RND3, TNC, CHRNA4, GRM8, PROKR2, NLGN1,
KIN, SEMA3C, MAP2, PSPN, TRPM1, INS, GRIA4, AK2, IGF1, EPHA5, CALM3, CALM2, CALM1, GML, CNTFR, MGAM, PLXNA1, CRH, DVL2, ULK1, KLHL2, SLC6A1, CAMK2A, SALL1, TRAF2,
CCKAR, TRPM4, BLNK, APLP2, PNOC, BACE1, ERG, LHX2, KCNT2, SLC6A4, PRNP, B4GALNT1, YES1, STMN2, GABARAP, GFRA1, NEO1, TP53INP1, CKMT1B, NEUROG2, TNR, DCC, ARC, MCOLN1, PSAP,
KCNK9, NPAT, TRPC5, GCDH, OPRK1, TMTC1, PCSK6, KARS1, FAT1, UBE3A, RBMS1, ISL1, ANOS1, EFNB1, ARTN, ANK3, EOMES, MUSK, PANX1, ERBB4, NRCAM, MATK, POR, TAP1, EPHB2,
TRPV5, HSPA9, HCN2, VLDLR, GRIA1, PGD, PTK7, UBE2S, GRIK1, PLA2G7, CDIPT, HMOX2, CA13, KCNA1, CNTN2, ITPR3

Gene list: glomerular layer
The glomerular layer is the most superficial layer, consisting of mitral cell dendritic arborizations (glomeruli), olfactory nerve fibers, and periglomerular cells. Periglomerular cells contact multiple mitral cell dendrites within the glomeruli and provide lateral inhibition of neighboring glomeruli while allowing excitation of a specific mitral cell dendritic tree. Each mitral cell is contacted by at least 1000 olfactory nerve fibers. (BRENDA Tissue and Enzyme Source Ontology, BTO_0001317)
